Disease: congenital disorder of glycosylation Ie
Species: Danio rerio
Database: Alliance of Genome Resources disease annotations
Description: A congenital disorder of glycosylation I that is characterized by psychomotor delay, seizures, hypotonia, facial dysmorphism and microcephaly and has material basis in homozygous or compound heterozygous mutation in the DPM1 gene on chromosome 20q13.
Identifier: DOID:0080557
Synonyms: CDG1E; CDG Ie; CDGIe; congenital disorder of glycosylation 1e; congenital disorder of glycosylation type 1E; congenital disorder of glycosylation, type IE
Parent terms: is a congenital disorder of glycosylation type I; is a autosomal recessive disease
Evidence codes: IEA electronic annotation

Associated genes (1):
- dpm1 (dolichyl-phosphate mannosyltransferase subunit 1, catalytic): implicated via orthology, IEA based on DPM1 (Hsa)
